Organism: Sus scrofa
Source: Gene Ontology annotations
Aspect: biological process
Evidence codes: IEA electronic annotation

Genes annotated directly (1):
- QKI (QKI, KH domain containing RNA binding): involved in, IEA

Further genes annotated to more specific terms (9):
CSF1, TRIB1, RIPK1, IL34, ADIPOQ, HCLS1, C1QC, TGFB1, HSF1

GO term: regulation of macrophage differentiation
Any process that modulates the frequency, rate or extent of macrophage differentiation.
Identifier: GO:0045649
Parent terms: is a regulation of myeloid leukocyte differentiation
Regulates: regulates macrophage differentiation
Child terms with annotated genes: regulation of microglia differentiation (1); negative regulation of macrophage differentiation (3); positive regulation of macrophage differentiation (7)
